microRNA set: Ran protein signal transduction (GO:0031291)
Species: Homo sapiens
Database: miEAA, GO Annotations indirect mature

microRNAs (59):
- hsa-miR-103b
- hsa-miR-122-5p
- hsa-miR-1229-3p
- hsa-miR-1236-3p
- hsa-miR-125b-5p
- hsa-miR-128-3p
- hsa-miR-1296-5p
- hsa-miR-143-5p
- hsa-miR-149-5p
- hsa-miR-17-3p
- hsa-miR-181b-5p
- hsa-miR-192-5p
- hsa-miR-215-3p
- hsa-miR-215-5p
- hsa-miR-222-3p
- hsa-miR-2681-5p
- hsa-miR-3065-3p
- hsa-miR-30d-5p
- hsa-miR-3135b
- hsa-miR-32-3p
- hsa-miR-320a-3p
- hsa-miR-323a-3p
- hsa-miR-3652
- hsa-miR-3660
- hsa-miR-373-3p
- hsa-miR-378a-5p
- hsa-miR-383-3p
- hsa-miR-4430
- hsa-miR-4455
- hsa-miR-4474-5p
- hsa-miR-4484
- hsa-miR-4496
- hsa-miR-4526
- hsa-miR-455-3p
- hsa-miR-4704-3p
- hsa-miR-484
- hsa-miR-500b-3p
- hsa-miR-504-3p
- hsa-miR-524-3p
- hsa-miR-525-3p
- hsa-miR-564
- hsa-miR-5687
- hsa-miR-569
- hsa-miR-5693
- hsa-miR-5698
- hsa-miR-581
- hsa-miR-615-3p
- hsa-miR-6499-3p
- hsa-miR-6773-3p
- hsa-miR-6854-5p
- hsa-miR-6879-3p
- hsa-miR-7-5p
- hsa-miR-744-5p
- hsa-miR-766-3p
- hsa-miR-7705
- hsa-miR-877-3p
- hsa-miR-891a-3p
- hsa-miR-9-5p
- hsa-miR-92a-3p
